# autosomal recessive congenital ichthyosis 9

Organism: Saccharomyces cerevisiae S288C
Source: Alliance of Genome Resources disease annotations
Evidence codes: IEA electronic annotation

An autosomal recessive congenital ichthyosis characterized by fine erythrodermic scales, palmoplantar hyperlinearity, thick orthohyperkeratosis, hypergranulosis, moderate acanthosis and mild alopecia that has material basis in homozygous mutation in the CERS3 gene on chromosome 15q26.

Associated genes (2):
- LAC1 (sphingosine N-acyltransferase LAC1): implicated via orthology, IEA based on CERS3 (Hsa)
- LAG1 (sphingosine N-acyltransferase LAG1): implicated via orthology, IEA based on CERS3 (Hsa)

Identifier: DOID:0060718
Synonyms: ARCI9
Parent terms: is a autosomal recessive congenital ichthyosis
